MP_INCREASED_THYMUS_WEIGHT
Mus musculus, MSigDB 2026.2.Mm, Mammalian Phenotype Ontology

greater than average weight of the primary lymphoid organ that is required for maturation of T cells

Exact source: MP:0004955

Members (21):
Bok, Brca2, Cdkn1b, Cdkn2a, E2f1, Ets1, Fas, Gadd45a, Gprc6a, Il10, Kiss1r, Mc2r, Ppargc1a, Ryr2, Selenbp1, Slc22a6, Thap4, Trp53, Ttc9, Usp17lc, Vdr
